# nucleic acid binding

Organism: Arabidopsis thaliana
Source: Gene Ontology annotations
Aspect: molecular function
Further genes annotated only to more specific terms: 3737
Evidence codes: IDA direct assay; IEA electronic annotation; ISS sequence or structural similarity

Binding to a nucleic acid.

Genes annotated directly (5):
- AT3G53990 (Adenine nucleotide alpha hydrolases-like superfamily protein): enables, IDA PMID:29186920
- AtRZ-1b (RNA-binding (RRM/RBD/RNP motifs) family protein with retrovirus zinc finger-like domain-containing protein): enables, IDA PMID:20850334; IEA
- AtRZ-1c (RNA-binding (RRM/RBD/RNP motifs) family protein with retrovirus zinc finger-like domain-containing protein): enables, IDA PMID:20850334; IEA
- GRP2 (glycine rich protein 2): enables, IEA; ISS PMID:7827488
- VIP1 (VIRE2-interacting protein 1): enables, IDA PMID:22452852

Genes annotated directly: enables, IEA (737):
PMH2, AT3G23900, EMB3108, MAC5A, NRPB9B, AT2G35410, AT2G21690, AT4G05360, RDR1, AT5G63630, AT1G61990, AT5G37560, NUC-L2, RPA1A, HVT1, AT2G44020, AGO2, AT3G05760, AT1G06450, AT5G06811, PDE312, AT4G32700, SR30, AT3G62330, AT5G59865,
AT3G45580, AT3G12130, AT5G05130, AT5G65005, MTR4, AT3G13224, AT1G65750, AT1G62120, AT3G10770, AT1G51520, AT3G12640, AT5G38890, AT3G46020, AGO4, AT1G28180, AT3G06980, AT2G28540, AT1G45100, AT2G27790, AT2G40290, AT3G12430, AT5G65900, ENDO4, CSP3, AT4G28830,
GR-RBP3, AT2G19380, AT1G60830, GTB1, AT5G59860, AT5G10960, SDN1, AT3G23370, AT2G26970, LOS4, AT4G16630, CID9, AT4G26870, AT5G56840, AT1G60200, AT3G15605, AT3G12470, U1-70K, AT3G16565, AT2G40700, AT2G24030, AT2G19610, AT5G43755, AT4G13860, AT4G12640,
SDN3, AT5G26610, AGO1, CCR1, STRS2, STM, AT5G53680, AT3G15080, NUC-L1, AT1G22910, AT2G02650, MAC5C, AT5G24340, ML2, BTR1L, AT4G09490, RPS1, AT2G25360, TEL2, EIF4A1, AT1G20220, OVA5, AT1G78260, AT4G19130, MAC5B,
AT1G74120, AT5G60990, AT5G54910, AT3G12440, AT2G32070, BSM, AT5G08535, AT3G27970, AT2G22100, AT3G18600, ALATS, AT1G14340, AT2G13980, AT5G60250, AT5G27300, AT5G52545, TRM9, ATU2AF65A, AT1G01080, MMH-1, PTB2, AT1G10000, AT4G33370, AT3G47120, EMB1030,
AT1G78930, AT3G09720, UVH6, CP31B, AT5G61140, AT1G62010, CAF1a, NS1, AT1G03250, RBP-DR1, AT4G26480, AT3G45560, AT1G70000, AT4G29090, DRH1, FAS4, AT2G44710, AT5G51730, AT1G06960, EMB3011, AT3G20930, AT3G43590, AT3G62310, SEN1, AT4G18375,
AT5G08110, AT3G24070, ICU2, AT5G05430, AT3G25430, AT3G52980, AT1G79950, RBP45A, RPA2, RS31, AT2G36930, AT1G71280, RSZ21, AT4G14520, AT2G43370, AT3G08000, AT3G11964, AT4G19610, AT2G06904, CAN, ENDO5, SR34, GR-RBP1, AT5G59950, ATO,
AT2G25970, RRC1, AT3G13440, AT5G07640, AT5G61190, AT5G10370, AT3G43490, AT5G53720, AT2G41060, PABN1, AT5G23930, AT5G64950, AT5G65260, SAP130a, AT1G80780, AT2G21440, RECQL2, AT1G54440, AT2G46780, AT4G34910, CPSF160, TEL1, FCA, EIF4A-2, PMH1,
AT1G70200, AT1G09660, CP33, AT1G74250, AT1G51530, AT5G42965, AGO10, AT1G19340, AT3G42860, AT3G48835, AT2G47680, AT3G23320, AT3G09620, AT5G55670, RECQ4A, AT3G06970, GR-RBP6, AT3G51950, DAN1, AT5G46190, AT2G35920, AT1G27870, AT3G18870, AT1G58889, AT5G61090,
AT5G47390, AT4G20030, TAF15b, EIF2 ALPHA, AT4G10110, SCL30A, AT2G14160, AT1G21320, AT1G13190, AT5G40310, AT3G23700, AT2G05160, AT5G07810, AT4G03292, AT5G66010, AT1G61970, AT4G34140, AT5G14610, AT2G06845, WRNEXO, SR45, AT1G13730, AT5G12440, AT5G07900, pde191,
AT4G01020, AT5G03480, RBP47A, POLGAMMA1, RECQSIM, AT1G63250, AT1G03457, SR34a, AT4G36960, AT2G04420, AT3G26560, AT5G26617, ENDO3, AT2G33730, AT1G52990, PDE340, AT1G56380, AT1G63210, AT1G14170, AT1G49180, AT2G33435, AT3G45460, AT5G46840, AT2G42270, RECQI1,
AT5G22120, AT1G12800, AT5G03580, AT1G63980, AT4G00980, CID11, AT5G63120, AT2G38610, AT5G19350, AT5G45113, AT3G58510, AT5G33330, emb2726, AT5G47620, AT5G11412, AT2G19385, CSTF64, UBA2A, AT2G03640, AT5G04810, AT2G03110, AT5G35910, SR45a, AT2G36110, SC35,
AT4G31420, AT3G56680, EMB25, PAB4, SR34b, AT4G03040, AT2G16940, AT1G59265, AT2G28600, POLGAMMA2, PRH75, RPS19, AT5G05100, ATE1, AT5G41690, GRP2B, AT5G36240, LARP6a, PAB2, AT1G79890, AT1G29250, AT2G42520, AT3G27700, AT4G31180, AT1G20750,
AT1G76940, AT4G16680, AT3G02065, AT3G45480, RCK, AT2G47310, XRN4, AT5G06770, AT5G48350, SEN2, AT5G19210, AT3G01410, BFN1, AT4G13885, PSRP2, AT1G48650, AT3G12410, AT1G54930, La1, ATKRS-1, AT4G39680, UAP56b, AT1G49590, AT5G52115, UBA1A,
RH20, DDB1A, HEN4, AT3G07810, STN1, AT5G19960, AT2G22600, EMB93, FANCM, RBP31, RBP1, AT3G09510, CSDP1, AT1G69250, TFIIS, AT1G56310, AT2G25100, AT5G63960, AT5G64150, AT2G34320, AT1G72800, AT3G43837, AT5G12190, DDB1B, CXIP4,
AT3G56510, AT1G73530, AT1G47497, AT3G20890, AT4G17720, AT5G06450, AT3G46950, RS41, DCL4, AT5G38600, EMB1586, AT5G09880, RBP47B, AT5G51080, AT2G07750, RDR6, AT5G47430, AT3G52660, AT4G33760, RS31a, AT5G40490, PTAC15, AT3G13230, RecQl3, AT1G27820,
AT1G27050, AT3G02060, DPD1, AT2G16520, SCL33, AT4G11175, EIF3G1, UAP56a, AT1G76010, ATU2AF35A, ARP1, AT1G51380, RH1, TZP, GRP4, AT5G05720, AT1G62150, RRP4, NRPB7, AT4G09620, AGO7, AT1G27220, AT3G08620, AT3G32130, BPA1,
AT1G62085, AT3G10845, AT4G14300, AT3G63450, TIL2, AT2G11205, AT1G74390, SYNC3, KNAT6, AT2G37510, AT2G46460, AT3G07250, AT3G62320, AT3G11960, emb1507, PAB8, AT5G28390, AT2G45810, RPS18C, AT4G09040, AT3G25270, AT5G05450, U1A, TAF15, AT3G06480,
ABO6, AT3G61240, EMB1025, AT3G04500, AT5G51280, AT1G24090, AT3G46470, AT3G15010, AT2G47330, AT3G48840, emb1441, AT2G33160, RIF10, AT5G23590, RPA32B, AT3G02860, CID12, AT1G62490, AT1G61980, AT3G11770, AT1G58050, AT3G58470, AT5G07400, CID8, AT5G06810,
AT3G54760, ROS3, NIH, AT3G02820, DCL2, AT1G33680, U2AF35B, FLK, SUA, AT2G25370, AT5G06210, STIPL1, AT5G15270, AT5G43530, AT5G26749, PDE338, SHOT1, AT1G73490, AT5G61390, AT3G45570, ESP3, PEP, AT5G19030, ALY4, AT2G33410,
SYNC1, MCT1, RS2Z32, AT3G21100, AT4G35785, ML5, AT3G45630, AT1G77815, AT2G12880, AT3G50090, AT4G19650, AT3G57910, AT5G46870, AT4G19670, AGO5, AT2G15180, AT4G07950, AT3G09160, EIF3G2, GR-RBP2, AT1G79100, AT5G07710, RECQ4B, AT1G77030, AT2G01130,
AT1G20720, AT1G66260, ATRBP45C, TOP3A, ML3, AT5G04600, AT5G60170, GR-RBP5, GUN1, STRS1, AT3G45500, AT3G14100, AT1G61960, AT1G21150, AT3G15140, AT5G53700, AT1G66045, AT3G44240, AT4G25020, SCL30, AT1G48360, SAP130b, AT3G45490, AT3G52120, AT3G13700,
NRPB9A, AT1G10320, AT5G44470, HEN2, RSZ22, AT5G56140, XRN2, SDN2, AT2G25910, LARP6c, AT2G32415, Y14, ML1, AT2G47250, AT5G38920, AT5G43960, AT5G21030, SCL28, AT5G32450, AT2G42240, TRM11, RBP47C, RS40, AT5G60980, AT1G34030,
AT5G61180, AT5G55550, AT5G48650, DRT111, U2B'', AT2G26135, AT1G60000, ABCF5, AT1G50160, AT5G11470, AT1G75560, ELF9, AT2G40960, RBP45B, AT3G16230, AT5G13920, MOS2, AHG2, emb1138, AT2G34620, AT5G05570, AT1G71370, AT1G27890, AT2G21420, AT2G24830,
AT4G26650, AT5G19270, PFL, AT4G39810, AT5G14580, RH39, AT3G25940, AT2G01440, AT5G51300, AT5G08695, PAB6, AT5G02530, AT1G60900, LARP6b, TIL1, EMB140, AT1G79220, TIF3B1, AGO6, emb2444, AT1G33470, UBP1A, AT5G04210, DCL3, AT1G27880,
AT5G32613, XRN3, AT2G26130, PAB1, AT5G03495, RS2Z33, AT2G27330, EMB3114, AGO3, AT2G28450, AT4G24420, AT3G52350, RPA70C, AT3G12420, AT2G34160, PAB3, TGA6, AT1G15920, RE2, AT5G20220, AT1G20880, PAB7, AT5G55580, AT3G46960, ATRZ-1A,
AT2G32600, EMB2219, EMB3137, PHIP1, AT1G17640, RH36, AT3G25150, RH8, AT5G10800, AT2G42330, PAB5, ML4, U11/U12-31K, CP29, AT1G58060, AT5G09560, AT3G21215, AT1G61470, AT3G07030, RAD5, AT1G67210, EMB1691, AT5G34870, AT1G72730, AT1G76460,
AT1G04625, KNAT1, AT4G03120, AT4G10070, AT1G01210, AT1G62110, AT1G05970, UPF3, AT3G43750, EIF3B-2, RCF3, AT1G77750, AT3G16840, ABCF2, AT1G22330, PTB1, FPA, AGO9, AT1G26370, LIF2, AT2G37020, AT3G58570, AT5G52380, MDA1, AT1G67950,
La2, PTB3, FZF, AT5G10350, MCT2, AT5G25800, CAF1b, AT2G24350, EIF4A-III, AT3G12460, AT2G37220, CID13, AT5G54580, AT2G48100, AT5G61620, ENDO2, REV3, AT2G14870, GRP7, AT2G07760, RBP47C', UBP1B, CYP59, CID10, AT1G51580,
AT3G16310, AT1G20920, AT1G27750, RSZ22a, AT4G09775, AT3G09850, AT1G43860, AT5G42905, AT1G09230, AT5G02740, CBP20, AT3G01210

Identifier: GO:0003676
Parent terms: is a binding
Child terms with annotated genes: transcription regulatory region nucleic acid binding (1386); DNA binding (2304); RNA binding (1993); DNA/RNA hybrid binding (1); annealing activity (3)
